TG(16:0/20:0/24:1(15Z))
Homo sapiens, Harmonizome dataset HMDB Metabolites of Enzymes

Link: http://www.hmdb.ca/metabolites/HMDB43953
Set type: metabolite
Association: protein-metabolite associations by manual literature curation
Measurement: association by literature curation

Genes (34):
APOA1, APOA4, APOA5, APOB, APOC3, APOE, CD36, CEL, CES1, CETP, CPT1A, CPT1B, CPT2, DGAT1, DGAT2, LIPA, LIPC, LIPE, LIPF, LIPG, LPL, MGLL, MOGAT1, MOGAT2, MOGAT3,
MTTP, P4HB, PLB1, PNLIP, PNLIPRP1, PNLIPRP2, PNPLA3, PNPLA4, SLC27A1
